Gene group: Radical S-adenosylmethionine domain containing
Species: Homo sapiens
Database: HGNC gene groups
Description: References: PMID:27145839, PMID:39626071.
Identifier: HGNC group 2036
Parent terms: subgroup of Methyltransferase families grouped by structure

Members (9):
CDK5RAP1, CDKAL1, ELP3, LIAS, MOCS1, RSAD1, RSAD2, TYW1, TYW1B
